Organism: Homo sapiens
Source: Enrichr library Jensen TISSUES
Set type: genes or proteins expressed in a tissue or cell type
Resource: http://tissues.jensenlab.org/

Genes (11):
KRT13, S100A4, KRT10, OXT, SERPINB5, CSN2, AQP5, MFSD1, HSD11B2, S100A2, MYH11

Gene list: Myoepithelial_cell
